Organism: Homo sapiens
Source: miEAA, miRPathDB GO Biological process mature

microRNAs (22):
- hsa-miR-106a-5p
- hsa-miR-106b-5p
- hsa-miR-126-3p
- hsa-miR-138-5p
- hsa-miR-145-5p
- hsa-miR-146a-5p
- hsa-miR-146b-5p
- hsa-miR-155-5p
- hsa-miR-19a-3p
- hsa-miR-200b-3p
- hsa-miR-200c-3p
- hsa-miR-21-5p
- hsa-miR-22-3p
- hsa-miR-221-3p
- hsa-miR-23b-3p
- hsa-miR-29a-3p
- hsa-miR-29b-3p
- hsa-miR-34a-5p
- hsa-miR-365a-3p
- hsa-miR-625-3p
- hsa-miR-892b
- hsa-miR-96-5p

microRNA set: I-kappaB kinase/NF-kappaB signaling
